autosomal dominant hyaline body myopathy
Saccharomyces cerevisiae S288C, Alliance of Genome Resources disease annotations

A hyaline body myopathy that has material basis in heterozygous mutation in MYH7 on 14q11.2.

Identifier: DOID:0111269
Synonyms: autosomal dominant myosin storage congenital myopathy 7A; CMYO7A; CMYP7A; congenital myopathy 7A; MSMA; myopathy with lysis of type I myofibrils
Parent terms: is a autosomal dominant disease; is a scapuloperoneal myopathy; is a hyaline body myopathy
Evidence codes: IEA electronic annotation

Associated genes (1):
- MYO1 (myosin 1): implicated via orthology, IEA based on MYH7 (Hsa), Mhc (Dme)
